Organism: Rattus norvegicus
Source: Alliance of Genome Resources disease annotations
Evidence codes: IEA electronic annotation

Associated genes (1):
- Cln8 (CLN8, transmembrane ER and ERGIC protein): implicated via orthology, IEA based on CLN8 (Hsa), Cln8 (Mmu)

Disease: neuronal ceroid lipofuscinosis 8
A neuronal ceroid lipofuscinosis that is characterized by a late infantile onset of symptoms (seizures or motor impairment followed by mental regression, myoclonus, speech impairment, loss of vision, and personality disorders) and a mixed combination of 'granular,' 'curvilinear,' and 'fingerprint' profile lipopigment patterns and has material basis in homozygous or compound heterozygous mutation in the CLN8 gene on chromosome 8p23.
Identifier: DOID:0110723
Synonyms: CLN8
Parent terms: is a autosomal recessive disease; is a neuronal ceroid lipofuscinosis
